# ZNF497 (zinc finger protein 497)

Organism: Homo sapiens
Source: ChEA3 tissue library, skin
Content: genes co-expressed with the factor in samples of this tissue

Co-expressed genes (300):
RP4-609E1.2, RP11-306K13.1, MSRB1, CEACAMP6, FABP5P11, MOSPD3, RP11-193F5.4, SOAT2, AC024937.4, AC008280.3, CD320, HEXD, RP11-665C16.8, CYP3A7-CYP3A51P, LIPT1, PLCD4, PHF2, RPL12P25, AP000344.4, ARIH2P1, RP11-445P17.6, CTB-187L3.1, TMEM101, DUSP10, PRELID1P4,
RP11-321N4.5, MT1CP, AC092610.12, ZACN, RP11-337C18.4, PDCD6IPP1, MYG1, RP11-402G3.4, CTD-2262B20.1, DPM3, GEMIN2, RP11-12K11.1, HMGB1P18, ESS2, IGHVII-28-2, FOXE1, CCDC150, SEPTIN12, WDR45, RP11-434D12.1, AC079150.2, PRAMENP, AC005522.6, NACAP8, CENPW,
RPL23AP41, RP11-9L18.2, TEN1, HAUS8, BMP4, UCP3, ALG2, SMARCE1P5, AKAP8, TPGS2, STAC3, AC013429.4, AC005752.10, CCT6P2, HHIPL2, PXMP4, RP11-330L19.1, ZNF726, RPL21P126, TRIM60, RP11-174O3.3, FAM133CP, RP11-159H22.1, PELO, PSMB5,
C14orf93, RDM1, TOE1, MT1P1, YWHAEP7, C16orf95, RP11-7G12.1, RP11-819M15.2, RNF25, RP11-715J22.1, RP11-781E19.1, AC008171.1, MRPL17, NELFE, POC5, RP1-95L4.4, AC079922.2, SIGLEC11, RHOC, MYL6, PRDX6, ARL16, PPIB, ERMN, ITFG2,
NKX6-2, RIC8B, RP11-170N16.2, ZBTB46, SPOUT1, FUT4, SNX29P2, RP9P, RPL12P13, MRM2, RP11-80H18.3, MRPS21, RP11-307E17.11, GAPDHP37, RPL18AP15, RP11-161H23.10, ATG101, PTGES3P1, RP11-231P20.6, NUFIP1P1, RP11-481H12.1, RP11-435F13.2, PON1, CDK4, RP11-7F17.1,
ATP5MC1, PCBD2, POLR2H, RPS20P21, NOC4L, POLL, DNAJC5G, CTC-444N24.9, GMEB1, IFITM9P, PBDC1, ATP6V0B, RP11-174N3.4, VKORC1, PRR29, CKAP4, TBC1D20, HMGB1P5, CCL15, INTS10, NME1, RP11-151F5.2, MTND1P10, TIMM29, VAMP5,
RP11-77K12.7, RP11-331G2.6, ATOX1, NPRL2, ZNF260, RPL35P1, RP11-428J1.2, MRPL40, NPAP1P2, YBX1P10, MAP1LC3B2, PIEZO1P1, AC011225.1, ORAI2, TPRKBP2, FTH1P10, RP11-256K9.1, RP11-267J23.4, RPL17P22, RP11-478C1.8, RP5-849L7.1, TCHP, C19orf47, SCNN1G, GRK4,
RPL21P106, RP11-217O12.1, APOC4, RPL21P3, CBR3, RPL30P11, TAS2R4, RPL23AP43, DMRT1, RP11-289K10.1, GDF5-AS1, HTRA2, CWF19L1, PIGO, H3P36, MTLN, PNLIPRP1, ZNF444, PKNOX1, RPL17P26, PSMC3, RP11-314A20.1, HMGB1P11, CLEC14A, MPI,
RP11-613M10.9, GALNTL5, RP11-369K17.2, RP11-621K7.1, TMEM105, HEXIM2, ACTG1P17, RP11-341N2.5, FDX1P1, AC010886.2, GAMT, PDCL3P6, CTB-63M22.1, RPL29P25, SDR39U1, AP004289.2, SLX1B, PRKAB1, RP11-365F18.1, RPS15AP40, TP53BP1, DZIP1L, ARHGDIG, BMS1P8, ENAM,
MALSU1, EEF1A1P19, C14orf119, ZNF516, TTC12, NIM1K, RP11-58E21.1, FUT6, PBX1, SAYSD1, OST4, MICU1, SYNJ2BP-COX16, RPL23AP2, POU5F1B, TMEM18, SLC25A41, ELMOD3, EXD3, AL354828.1, POLN, NDUFA13, RP11-390G14.1, ATP5F1EP2, RP11-941H19.1,
PSMG2, CDC40, PTPMT1, UQCC3, SSR4, PRR13, TBC1D19, CTB-159G17.3, MYL6P1, FLJ42102, PPP2R2D, FTLP6, MIOX, SPC25, MTG2, RPL21P107, RP11-134F2.7, SERF2, NRF1, LGALS1, DCAF4, COLEC11, CARM1LP, PMM1, CEP63,
RP11-36C20.1, AAMDC, SGCE, P2RX3, RP11-436H11.1, DTYMK, RPL21P135, CTD-2270N23.1, MRPL52, TCAM1P, MCOLN1, RWDD4P2, RPL3P4, ATRAID, USP12PX, GOSR2, RP11-330L19.2, RHOG, CTD-3105H18.18, GAPDHP23, RP1-152L7.5, CPT1C, AC004953.1, ZNF346, BNIP3P28
